# hsa-miR-3157-5p

Organism: Homo sapiens
Source: Harmonizome dataset TargetScan Predicted Nonconserved microRNA Targets
Set type: microRNA
Association: target gene-microRNA associations predicted using nonconserved miRNA seed sequences
Measurement: association by computational motif search

Genes (378):
ROCK1, RAD51B, SOX30, CTPS2, CNTN5, NASP, CCDC34, CD24, ADGRG3, GPX8, SLC4A8, ZNF561-AS1, CYP51A1, KIF21A, USP16, CYP27C1, VNN2, TBC1D12, MAN2A1, RB1CC1, RPP14, ADGRF3, TSEN15, ACKR3, DOCK4,
NSRP1, CDH17, ELF3, MRPS23, MGAT4A, PTPN20, DMRT3, TPM1, C11orf96, ANO3, TMEM184C, CCNQ, SAR1B, USP15, PIGS, BYSL, GREB1, ZFP1, PEX7, SLC19A4P, VBP1, GIT2, RHOU, SRSF7, FAM177B,
LOC100506422, SUCLA2, DNAJC3, SELE, ZNF641, TMEM64, TMEM107, UGT3A1, ZNF474, UBQLNL, CABP4, DSCC1, KRT222, TRIM16L, RNF6, NAA50, USP18, GOSR2, TRIM16, TOX3, FLRT3, HSBP1, RASL11B, ZNF410, LYRM9,
NCAN, SELENOS, NIFK, MBD1, SLC6A20, DUSP23, DECR2, URM1, WFS1, C1orf226, SLC13A1, DHX32, NFKBIB, HSPD1, CLEC12A, POP1, CLEC4E, TPP1, CCDC43, HMGCLL1, C16orf89, RNF8, SPECC1L, LYLDT1, DDB1,
ZBTB34, C8orf34, MTFP1, HNF4A, ATP2B3, RELCH, CFAP100, ZIC4, ABCA1, ANXA9, TMEM45B, CPED1, GRM7, HS2ST1, TLE4, FOXI1, SYT10, TRIM10, FCER2, RIOK3, NANOG, PAM, F2RL2, RBFOX1, MBP,
MEGF10, F8A1, CAVIN1, LRRC74A, RIMKLA, MXD1, STING1, MAFF, MRPL11, ZNF516, GPR156, ETV6, RBM43, CANT1, EIF2S2, ASB14, SDC1, STRAP, IL24, ARHGAP44, RSAD2, CASZ1, DIAPH2, SLC35A2, SPRYD4,
FCGBP, SLC35B2, ATP10B, GDPD4, MS4A2, TMIE, SERPINA7, IFT56, FGF9, TMEM234, RELA, DTWD1, RTL4, PRUNE1, MATCAP2, TSHZ2, PLCL2, AAR2, MAVS, MEIS2, BTF3, ADGRF2P, C1orf116, HSPA5, SEZ6,
PRR20A, FAM171A1, ZNF80, RER1, LAMC1, KCTD10, ZDHHC22, GPIHBP1, SNRPD1, DNAJC8, PRR20B, SLC38A5, RFTN1, TNNI1, PRR20E, PTPRE, PRICKLE2, NOL6, SYT4, ZNF711, SLC30A4, HAND2, PRR20D, PRR20C, MAPK3,
HSD17B3, CREBBP, KRTAP12-1, STARD9, TOMM40L, FGF14, GLYATL3, ZHX3, PHETA1, WDHD1, SLC1A3, MS4A10, WDR77, AZIN1, INAVA, BTAF1, BBC3, APOL4, MON1B, DDA1, TMEM86B, TRPM8, ORC1, PPL, PKP1,
RRM2, KLKB1, TSEN2, PWWP3B, ZNF76, ZNF341, SGSM1, TMEM263, NUDCD3, ISL1, CEACAM8, SIGLEC11, TOB1, DDX46, BTN2A1, UBA52, ABRAXAS1, ZNF527, CYP4V2, KDM1B, HHIP, MIA3, RAB31, FHDC1, DYNC1LI2,
FAM234B, SPECC1, CHCHD3, HNRNPK, SLC10A2, OOSP2, ASPH, LMBR1, TRIM54, PDE3B, CNTNAP3B, CD59, HORMAD1, ERMN, PPTC7, CCND1, FABP7, TMEM135, ADAT1, GASK1A, NOL4L, MTMR2, TEX15, PDZRN4, LRRC27,
PBDC1, HTR2C, FAM43A, RPS6KA1, HCN3, SLC22A11, ATG12, TCP10L, KCTD7, LPIN3, CNTNAP3, SF3A1, ANKRD54, POLL, LRRC58, TENT5C, PEX16, GK5, HPSE, KRT40, TLN2, ZNF468, RCBTB2, GPR85, TTC3,
CCDC134, GHR, NXPE4, SNX21, SPATA18, DLG5, PAGE4, PIN4, NINL, LAMB1, NEGR1, ZFPM2, DOK6, C9orf40, RNF103, NHLRC2, ULBP2, NFKBIZ, TBC1D14, STC1, RNF150, MXI1, STEAP3, LMOD3, COL2A1,
NOTCH4, DHRS2, NUTM2G, PRPF4, USB1, CAV1, SLC47A2, GLT1D1, ZNF324, SSTR5, FABP2, RBBP4, MAL2, DLD, TBX19, RACGAP1, ATP10D, BTBD1, RLF, ZNF460, HTR1F, KDF1, WDR1, MYDGF, SDR42E1,
MYO5B, MRTFB, LOC100506688, STIM2, RTL9, IGSF5, KLF1, SRXN1, PCARE, HCCS, CABLES2, MICALL1, DLC1, OSBP, EHD2, OBI1, SFMBT2, MROH1, MINDY2, LOC253044, USP43, LRATD1, FAM53B, GRSF1, ZNF705D,
ZNF764, FAXC, MED20

Link: http://www.targetscan.org/cgi-bin/targetscan/vert_70/targetscan.cgi?mirg=hsa-miR-3157-5p
